GO term: CURI complex
Species: Saccharomyces cerevisiae S288C
Database: Gene Ontology annotations
Description: A protein complex that is involved in the transcription of ribosomal genes. In Saccharomyces this complex consists of Ckb2p, Utp22p, Rrp7p and Ifh1p.
Identifier: GO:0032545
Parent terms: is a nuclear protein-containing complex
Aspect: cellular component
Evidence codes: IBA biological aspect of ancestor; IDA direct assay; IEA electronic annotation; IPI physical interaction

Genes annotated directly (7):
- CKA1 (casein kinase 2 catalytic subunit CKA1): part of, IPI PMID:27818142; IEA
- CKA2 (casein kinase 2 catalytic subunit CKA2): part of, IPI PMID:27818142; IEA
- CKB1 (casein kinase 2 regulatory subunit CKB1): part of, IPI PMID:27818142; IEA
- CKB2 (casein kinase 2 regulatory subunit CKB2): part of, IDA PMID:17452446; IPI PMID:27818142; IEA
- IFH1 (Ifh1p): part of, IDA PMID:17452446; IPI PMID:27818142
- RRP7 (Rrp7p): part of, IDA PMID:17452446; IPI PMID:27818142; IBA
- UTP22 (rRNA-processing protein UTP22): part of, IDA PMID:17452446; IPI PMID:27818142; IBA
